CRA_10433
Homo sapiens, Probes & Drugs

Targets (6):
- F10 (coagulation factor X): biochemical pActivity 6.0
- F2 (coagulation factor II, thrombin): biochemical pActivity 5.12
- PLAT (plasminogen activator, tissue type): biochemical pActivity 6.23
- PLAU (plasminogen activator, urokinase): biochemical pActivity 6.72
- PLG (plasminogen): biochemical pActivity 6.51
- PRSS1 (serine protease 1): biochemical pActivity 6.15
